3-deoxyglucosone dehydrogenase (NAD+) activity
Bos taurus, Gene Ontology annotations

Catalysis of the reaction: 3-deoxyglucosone + H2O + NAD+ = 2-dehydro-3-deoxy-D-gluconate + 2 H+ + NADH.

Identifier: GO:0106373
Parent terms: is a aldehyde dehydrogenase (NAD+) activity
Aspect: molecular function
Evidence codes: IEA electronic annotation; ISS sequence or structural similarity

Genes annotated directly (1):
- ALDH1A1 (aldehyde dehydrogenase 1 family member A1): enables, ISS; IEA
